# PMC5588926-supp Gad.301937.117 Supplemental Table5.xls-S5 MEL-LMSS-DOWN-Unnamed 1

Organism: Homo sapiens
Source: Enrichr library Rummagene signatures
Set type: gene sets mined from supplementary tables of open-access papers
Resource: https://rummagene.com/

Labelled down (88):
- ABHD10 (abhydrolase domain containing 10, depalmitoylase)
- ABHD14B (abhydrolase domain containing 14B)
- ACO1 (aconitase 1)
- ALDH1A3 (aldehyde dehydrogenase 1 family member A3)
- ANXA1 (annexin A1)
- ANXA3 (annexin A3)
- AP1G1 (adaptor related protein complex 1 subunit gamma 1)
- C3 (complement C3)
- CALD1 (caldesmon 1)
- CAPRIN1 (cell cycle associated protein 1)
- CCDC80 (coiled-coil domain containing 80)
- CCL2 (C-C motif chemokine ligand 2)
- CDH13 (cadherin 13)
- CHI3L1 (chitinase 3 like 1)
- CLSTN3 (calsyntenin 3)
- CLU (clusterin)
- CNN2 (calponin 2)
- COL7A1 (collagen type VII alpha 1 chain)
- CORO1C (coronin 1C)
- CPA4 (carboxypeptidase A4)
- CPSF6 (cleavage and polyadenylation specific factor 6)
- CSF2RB (colony stimulating factor 2 receptor subunit beta)
- CSNK2A1 (casein kinase 2 alpha 1)
- CSNK2A2 (casein kinase 2 alpha 2)
- CSNK2A3 (casein kinase 2 alpha 3)
- DKK1 (dickkopf Wnt signaling pathway inhibitor 1)
- DMD (dystrophin)
- ECHS1 (enoyl-CoA hydratase, short chain 1)
- ECI1 (enoyl-CoA delta isomerase 1)
- EFNB2 (ephrin B2)
- EPN3 (epsin 3)
- EXT1 (exostosin glycosyltransferase 1)
- FLNA (filamin A)
- FLNB (filamin B)
- GALNT5 (polypeptide N-acetylgalactosaminyltransferase 5)
- GBE1 (1,4-alpha-glucan branching enzyme 1)
- GDA (guanine deaminase)
- GNAI3 (G protein subunit alpha i3)
- HINT2 (histidine triad nucleotide binding protein 2)
- HNRNPA3 (heterogeneous nuclear ribonucleoprotein A3)
- IGFBP6 (insulin like growth factor binding protein 6)
- IGFBP7 (insulin like growth factor binding protein 7)
- INHBA (inhibin subunit beta A)
- ISOC1 (isochorismatase domain containing 1)
- ITGA3 (integrin subunit alpha 3)
- JUP (junction plakoglobin)
- LCP1 (lymphocyte cytosolic protein 1)
- LOXL2 (lysyl oxidase like 2)
- LRRC15 (leucine rich repeat containing 15)
- LSM1 (LSM1 homolog, mRNA degradation associated)
- LUM (lumican)
- MAN2A1 (mannosidase alpha class 2A member 1)
- MCAM (melanoma cell adhesion molecule)
- MMP2 (matrix metallopeptidase 2)
- MMP8 (matrix metallopeptidase 8)
- MYH9 (myosin heavy chain 9)
- NGFR (nerve growth factor receptor)
- NOL3 (nucleolar protein 3)
- NRP1 (neuropilin 1)
- NSFL1C (NSFL1 cofactor)
- OLFML2A (olfactomedin like 2A)
- OXCT1 (3-oxoacid CoA-transferase 1)
- PAPSS1 (3'-phosphoadenosine 5'-phosphosulfate synthase 1)
- PFKP (phosphofructokinase, platelet)
- PRKCSH (PRKCSH beta subunit of glucosidase II)
- PRPF8 (pre-mRNA processing factor 8)
- PTPRK (protein tyrosine phosphatase receptor type K)
- PZP (PZP alpha-2-macroglobulin like)
- RPL19 (ribosomal protein L19)
- RPL30 (ribosomal protein L30)
- SCFD1 (sec1 family domain containing 1)
- SEMA4B (semaphorin 4B)
- SERPINB2 (serpin family B member 2)
- SOD2 (superoxide dismutase 2)
- SOD3 (superoxide dismutase 3)
- SPOCK1 (SPARC (osteonectin), cwcv and kazal like domains proteoglycan 1)
- STC2 (stanniocalcin 2)
- SYNCRIP (synaptotagmin binding cytoplasmic RNA interacting protein)
- TGFB2 (transforming growth factor beta 2)
- TGM2 (transglutaminase 2)
- THBS1 (thrombospondin 1)
- TMPO (thymopoietin)
- TPM4 (tropomyosin 4)
- UBE2K (ubiquitin conjugating enzyme E2 K)
- VASN (vasorin)
- VCL (vinculin)
- VEGFC (vascular endothelial growth factor C)
- YBX3 (Y-box binding protein 3)

Study: PMC5588926
